Signal transduction through IL1R
Homo sapiens, Harmonizome dataset WikiPathways Pathways 2024

Link: https://www.wikipathways.org/pathways/WP4496.html
Set type: pathway
Association: protein-pathway associations from curated pathways
Measurement: association by literature curation

Genes (33):
CHUK ECSIT IFNA1 IFNB1 IKBKB IL1A IL1B IL1R1 IL1RAP IL1RN IL6 IRAK1 IRAK2 IRAK3 JUN MAP2K3 MAP2K6 MAP3K1 MAP3K14 MAP3K7 MAPK14 MAPK8 MYD88 NFKB1 NFKBIA
RELA TAB1 TGFB1 TGFB2 TGFB3 TNF TOLLIP TRAF6
